Organism: Rattus norvegicus
Source: Rat Genome Database disease ontology annotations
Evidence codes: ISO sequence orthology

Genes annotated directly (1):
- Cbs (cystathionine beta synthase): ISO from ClinVar PMID:10338090

Disease: Homocystinuria, Pyridoxine-Responsive
Identifier: DOID:9003619
Parent terms: is a homocystinuria
